# Signaling by Leptin

Organism: Homo sapiens
Source: miEAA, miRPathDB Reactome mature

microRNAs (5):
hsa-miR-135a-5p, hsa-miR-145-5p, hsa-miR-148a-3p, hsa-miR-200c-3p, hsa-miR-223-3p
